# increased mammary adenocarcinoma incidence

Organism: Mus musculus (genes given as human orthologs)
Source: Harmonizome dataset MPO Gene-Phenotype Associations
Set type: phenotype
Association: gene-phenotype associations from phenotyping studies of knockout mice
Measurement: association by various assays depending on phenotype

Genes (18):
ACTB, APC, DKC1, FZR1, GPX7, HPRT1, HRAS, MCM4, MDM2, MET, NBN, PRDX1, PTEN, RINT1, RNF8, S100A4, TP53, TRIM62

Link: http://www.informatics.jax.org/searches/Phat.cgi?id=MP:0001883
